# regulation of myofibroblast contraction (GO:1904328)

Organism: Homo sapiens
Source: miEAA, GO Annotations indirect mature

microRNAs (27):
hsa-miR-1827, hsa-miR-219b-3p, hsa-miR-302f, hsa-miR-3140-3p, hsa-miR-363-3p, hsa-miR-3664-3p, hsa-miR-3913-3p, hsa-miR-3929, hsa-miR-4433a-3p, hsa-miR-4478, hsa-miR-4649-3p, hsa-miR-4695-5p, hsa-miR-4722-5p, hsa-miR-4768-3p, hsa-miR-485-5p, hsa-miR-489-3p, hsa-miR-510-5p, hsa-miR-512-5p, hsa-miR-514a-3p, hsa-miR-514b-3p, hsa-miR-5690, hsa-miR-665, hsa-miR-6808-5p, hsa-miR-6884-5p, hsa-miR-6893-5p,
hsa-miR-7160-5p, hsa-miR-940
